Organism: Homo sapiens
Source: Probes & Drugs

Targets (18):
- ALDH1A1 (aldehyde dehydrogenase 1 family member A1): biochemical pActivity 5.22
- CYP2C9 (cytochrome P450 family 2 subfamily C member 9): biochemical pActivity 4.61
- CYP3A4 (cytochrome P450 family 3 subfamily A member 4): biochemical pActivity 4.9
- FFP: biochemical pActivity 4.05
- FPR1 (formyl peptide receptor 1): biochemical pActivity 5.28
- HPGD (15-hydroxyprostaglandin dehydrogenase): biochemical pActivity 4.4
- HSD17B10 (hydroxysteroid 17-beta dehydrogenase 10): biochemical pActivity 5.5
- LMNA (lamin A/C): biochemical pActivity 8.0
- MAPK1 (mitogen-activated protein kinase 1): biochemical pActivity 4.7
- MAPT (microtubule associated protein tau): biochemical pActivity 4.35
- NAPRT (nicotinate phosphoribosyltransferase): biochemical pActivity 10.0
- NPSR1 (neuropeptide S receptor 1): biochemical pActivity 6.5
- PTGIS (prostaglandin I2 synthase): inhibitor
- PTGS1 (prostaglandin-endoperoxide synthase 1): inhibitor; biochemical pActivity 4.82; drug target
- PTGS2 (prostaglandin-endoperoxide synthase 2): inhibitor; biochemical pActivity 4.82; drug target
- PTPN11 (protein tyrosine phosphatase non-receptor type 11): biochemical pActivity 6.5
- SLC22A8 (solute carrier family 22 member 8): cellular pActivity 4.46
- TAS2R2 (taste 2 receptor member 2 (gene/pseudogene)): agonist

Compound: PHENYLBUTAZONE
